infantile cerebral and cerebellar atrophy with postnatal progressive microcephaly
Rattus norvegicus, Alliance of Genome Resources disease annotations

A brain disease characterized by cerebral and cerebellar atrophy, postnatal progressive microcephaly and intellectual disability that has material basis in homozygous or compound heterozygous mutation in MED17 on 11q21.

Identifier: DOID:0111262
Synonyms: MED17-RELATED CONDITION; postnatal progressive microcephaly, seizures, and brain atrophy; postnatal progressive microcephaly with seizures and brain atrophy
Parent terms: is a autosomal recessive disease; is a microcephaly; is a visual epilepsy; is a Atrophy; is a brain disease
Evidence codes: IEA electronic annotation

Associated genes (1):
- Med17 (mediator complex subunit 17): implicated via orthology, IEA based on MED17 (Hsa)
